Organism: Homo sapiens
Source: Harmonizome dataset GO Cellular Component Annotations 2015
Set type: cellular component

Genes (8):
GLI2, IFT88, PKD2, PAFAH1B1, DYNC2LI1, PKD1, DYNC2H1, IFT46

Gene list: motile primary cilium
A primary cilium which may contain a variable array of axonemal microtubules and also contains molecular motors. Motile primary cilia display a distinct twirling motion that directs fluid flow asymmetrically across the cellular surface to affect asymmetric body plan organization. (Gene Ontology, GO_0031512)
Link: http://amigo.geneontology.org/amigo/term/GO:0031512
